# encephalopathy, lethal, due to defective mitochondrial peroxisomal fission 1

Organism: Homo sapiens
Source: GenCC gene-disease validity submissions

Genes (1):
- DNM1L (dynamin 1L): moderate (autosomal recessive, Ambry Genetics); strong (autosomal recessive, Labcorp Genetics (formerly Invitae)) PMID:26825290 PMID:27328748; strong (autosomal dominant, Labcorp Genetics (formerly Invitae)) PMID:17460227 PMID:20696759; supportive (autosomal dominant, Orphanet) PMID:17460227; 3 more

Identifier: MONDO:0013726
